Set: JMSU1
Species: Homo sapiens
Database: Harmonizome dataset CCLE Cell Line Gene CNV Profiles
Description: A immortal human urinary bladder-derived cell line cell that has the characteristics: Human cell line derived from urinary bladder carcinoma. Derived from ascites. (Cell Line Ontology, CLO_0050846)
Set type: cell line
Association: gene-cell line associations by copy number variation of gene across cell lines
Measurement: copy number variation by microarray

High copy number (960):
RNF182, NOL7, CARHSP1, GFOD1, ATXN1, SMIM13, JARID2, ERVFRD-1, MIR4639, LOC100130357, RANBP9, GMPR, MCUR1, HIVEP1, TMEM114, MIR548A1, SIRT5, NEDD9, ABAT, PHACTR1, MYLIP, NPAS2, CD83, PMM2, DTNBP1,
SGMS1, EDN1, USP7, TMEM186, RNF144B, GRIN2A, HAPSTR1, METTL22, TBC1D7, PIK3C3, RMI2, TPMT, NHLRC1, KDM1B, RBM24, FAM8A1, KIF13A, CAP2, STMND1, DEK, ANKRD36B, HUNK, NUP153, PRAMEF2, TEKT5,
ATF7IP2, EMP2, ANKRD20A1, MBOAT1, ID4, SIM1, SNN, TXNDC11, ADTRP, TMEM170B, ZC3H7A, BCAR4, LINC00907, CLEC16A, CIITA, TVP23A, NUBP1, DEXI, SOCS1, PRM3, PRM1, PRM2, TNP2, MIR4791, CASC15,
SATB1, HDGFL1, PRL, NBAT1, KCNH8, SOX4, CD24, BRF2, RAB11FIP1, ZNF703, MIR5100, BMS1, ESRG, GPC6, ERLIN2, LOC728024, PLPBP, ADGRA2, ZNF33B, CDKAL1, E2F3, ZMYND11, DAP3, MSTO2P, LOC339862,
CTSO, ANTXR2, CACNA2D3, UBE2E2, RGPD4-DT, TRIP12, TMEM236, RET, METTL6, COLQ, MIR4270, SH3BP5-AS1, HACL1, EAF1, COL6A4P1, CAPN7, NR2C2, FGD5-AS1, RBSN, MRPS25, SH3BP5, FBXO36, FREM1, MIR563, ANKRD28,
FGD5, CCDC174, SLC6A6, XPC, CHCHD4, TMEM43, LSM3, LCE1D, NXPH2, SPOPL, AGAP4, BTD, YY1P2, PROS1, GRIP2, ZFAND4, HNMT, OR13A1, ALOX5, FAM194C, CNTLN, MARCHF8, MIR3156-1, RMST, ZCCHC12,
DOCK11, FGD5P1, TMEM72, TPRXL, CXCL12, NEDD4L, MC5R, ANKRD30BP3, WNT7A, IL13RA1, LONRF3, WDR44, MIR1277, LINC01098, ZNF22-AS1, RASSF4, DEPP1, ZNF22, CIDEA, HDAC11, NUP210, WASHC2C, LOC100130539, TRIM6-TRIM34, TRIM6,
HNRNPA3P1, ZNF32, ZNF485, ZNF32-AS2, ZNF32-AS3, ZNF32-AS1, MIR4526, MIMS1, RNMT, MIR5190, LCE1E, LDLRAD4-AS1, ABCB7, EMBP1, C18orf61, FBLN2, CYP4F35P, SASH1, NKRF, SEPTIN6, CEP76, PTPN2, PSMG2, CEP192, SEH1L,
ERCC3, MAP3K2, CYP27C1, PROC, MIR4783, PRELID3A, AFG3L2, IWS1, TUBB6, HS6ST1, LINC00840, LINC00619, MC2R, RSU1P2, LYPD1, CCDC74A, CXADRP3, POTEC, HSD17B7, CCDC190, ZRANB3, ANKRD20A5P, LINC00620, LINC03124, CDRT15P3,
LINC00841, UBE2A, STEEP1, MIR766, SLC25A5-AS1, SLC25A5, PGRMC1, CT83, SLC6A14, LOC644669, FAM120B, SPIRE1, CUL4B, ACOXL, RAB3GAP1, MAP3K19, ZNF487, ZNF239, UGGT1, GPR17, MYO7B, LIMS2, SFT2D3, GYPC, SOWAHD,
RPL39, SNORA69, UPF3B, NDUFA1, RNF113A, NAPG, BCL2L11, APCDD1, FXYD4, CSGALNACT2, HNRNPF, TXNDC2, MGST3, MPPE1, VAPA, RASGEF1A, MIR3156-2, RAB31, RPL32, SNORA7A, CAND2, CHMP1B, LOC100507600, MCM6, LCT,
CXCR4, DARS1, IQSEC1, LOC100505795, RGS4, DDR2, SOWAHC, IMPA2, KIAA1210, AGTR2, SAP130, POLR2D, AMMECR1L, WDR33, CT47A1, CT47A7, CT47A3, CT47A4, CT47A6, CT47A5, CT47A2, CT47A8, CT47A11, CT47B1, CT47A10,
CT47A12, GLUD2, CT47A9, RHOXF1, NKAPP1, ZBTB33, TMEM255A, ATP1B4, C1GALT1C1, MCTS1, RAB6D, LINC01120, SI, ACMSD, CCNT2, CCNT2-AS1, PPP4R1, ZC3H8, RGPD8, ZC3H6, TWSG1, FBLN7, RALBP1, MERTK, TMEM87B,
ANAPC1, SEPTIN10, UBXN4, LDLRAD4, MIR128-1, CFC1, DPP10-AS1, SULT1C3, LRRC52, RXRG, LMX1A, LRRC30, PIEZO2, FAF1, MIR3976, MIR3976HG, TMEM200C, MIR924HG, ZNF488, USP14, THOC1, PYHIN1, NUF2, ZNF519, VGLL2,
RFX6, GNAL, LAMA1, GPRC6A, LINC00668, KLHL13, SLC25A43, LIMS1, LAMP2, SLC5A7, PLEKHB2, FAM168B, ARHGEF4, ROCK1P1, GPR148, AMER3, LINC00470, FLJ42351, SLC20A1, POLR1B, CHCHD5, TTL, NDUFV2, ANKRD12, SULT1C4,
SULT1C2, SULT1C5P, IL36RN, IL36B, IL1A, IL1B, IL38, IL36A, IL36G, IL37, LOC100499194, LOC400794, AKAIN1, LINC00526, LINC00667, ZBTB14, EPB41L3, ADCYAP1, GALNT15, NUS1, OR10J3, AIM2, FCER1A, CADM3, ACKR1,
CADM3-AS1, IFI16, DIP2A, ROS1, DDX18, CCDC138, RANBP2, EDAR, MIR4317, MIR4678, LINC01387, METTL4, NDC80, FAM138B, LOC440910, POTEE, TMEM72-AS1, MIR556, MIR3679, SPATA46, OR10J1, CRP, APCS, MIR346, COLEC12,
MINPP1, NKAP, DUSP23, FCRL6, CFAP45, RGR, VSIG8, GPR15LG, GHITM, SNHG28, SLAMF8, LRIT2, LRIT1, CBX3P2, GDF2, GDF10, TYMS, CLUL1, TYMSOS, LINC01191, CKAP2L, RBP3, INSIG2, RAB12, ARHGAP28,
MTCL1, SNORD98, ANKRD30B, TET1, UAP1, DUSP12, KLLN, CFL1P1, GOPC, DCBLD1, OPN4, MIR4654, GCNT2, GLUD1, ADIRF, MMRN2, SNCG, SH3RF3-AS1, MIR4265, CCDC93, LOC401010, ATAD1, LPIN2, LOC727896, MIR4267,
CYP4F30P, EMILIN2, C1orf226, UHMK1, OR10J5, SH2D1B, SH3RF3, MIR4784, LOC150776, OR6K6, OR6N1, GRID1-AS1, OR6K2, OR6K3, OR10Z1, SPTA1, OR6N2, DLGAP1-AS5, MIR4266, MNDA, LINC01133, TAGLN2, PIGM, KCNJ10, LINC00858,
IGSF9, ATP1A2, IGSF8, KCNJ9, SLAMF9, CDHR1, MIR605, FOXD4L1, GCC2, PAPSS2, MIR4782, ACTR3, SLC35F5, DCAF8, PEA15, YES1, CASQ1, RAB6C, LOC389033, RAB6C-AS1, DNA2, SLC25A16, SLAMF6, KIFBP, DDX21,
DDX50, TMEM163, FCRLB, WAPL, BMPR1A, AGAP11, FAM25A, LDB3, SLC35F1, FAM245A, WASH2P, DDX11L2, L3MBTL4, MIR1-2, MIR133A1, OR6Y1, OR10X1, OR6P1, AKAP14, CFAP126, TFCP2L1, ECRG4, UXS1, MARCO, DBI,
C1QL2, C2orf76, OLFML2B, EN1, SIRT1, HERC4, TMEM185B, CCAR1, EPB41L5, PEX19, LINC01101, INHBB, RALB, NHLH1, RABL2A, PBLD, HNRNPH3, LOC100192426, ATOH7, STEAP3, RUFY2, NOS1AP, ARHGAP36, RGPD3, DLGAP1-AS3,
FCRLA, ST6GAL2, RIT2, ENOSF1, CHST10, NMS, MYOM1, FAM27C, CCDC74B, MED15P9, CSTF2T, OR10K2, SLAMF7, OR10T2, OR10R2, OR10K1, PDCL3, SMPD4, MZT2B, TUBA3E, SDHC, MPZ, CD1B, CD1E, R3HDM1,
LY9, DEDD, B4GALT3, USP21, PPOX, UFC1, KLHDC9, NIT1, PFDN2, ADAMTS4, RNU4ATAC, CLASP1, TMEM37, SCTR, SLAMF1, CD84, SUMO1P3, NCSTN, COPA, PSD4, STK26, RAP2C, STOX1, PLGLA, ASAH2B,
VANGL2, SRGN, ETV3, CYCSP52, ETV3L, MIR765, LRRC71, ARHGEF11, FAR2P2, LONRF2, CCSER1, AQP7P3, OR13C5, BMPR2, CCSER2, MYL12B, MYL12A, NCK2, A1CF, CETN1, ZNG1B, CD5L, NDUFS2, NR1I3, MIR5187,
FCER1G, TOMM40L, APOA2, CD1C, GPAT2, SH2D2A, SMCHD1, CD1A, INSRR, ITLN1, ARHGAP30, NECTIN4, TSTD1, USF1, NTRK1, ITLN2, F11R, PEAR1, CD244, TMEM177, LOC646268, CFAP221, PBX1, STARD7-AS1, PTPN4,
MYPN, FRMD7, ENOX2, GLI2, LOC285000, MALL, VPS26A, CD48, NPHP1, MIB1, IMP4, VMA22, PTPN18, FCRL1, RGS5, UBE2E3, PAX8-AS1, APLN, OR13H1, DUSP2, ASTL, ADRA2B, DLGAP1-AS1, TGIF1, MZT2A,
FCRL2, POU3F3, TSLIG2, CRABP2, METTL25B, ISG20L2, MRPL24, HDGF, MAL, MRPS5, LOC442028, TEKT4, PCP4L1, FAHD2CP, CD1D, LOC100129520, PRCC, TSN, NIFK-AS1, NIFK, KIRREL1, FCRL5, TMEM127, CIAO1, STARD7,
SUPV3L1, GRID1, MBNL3, HS6ST2-AS1, HK1, HKDC1, PABIR2, MRPS9, IL1RN, C2orf92, LOC100507334, MTLN, LINC00856, OR13C2, SLC25A14, ZNF280C, RAB33A, SASH3, IGSF1, FCRL4, POU5F1P4, MIR3127, ANXA2P3, TACR2, DNAJC12,
ARHGAP22, OR51A2, CNNM3, ANKRD39, ANKRD23, SEMA4C, NEGR1, CNNM4, NAXE, TTC24, GPATCH4, HAPLN2, ZNF2, ZNF514, FAM95A, ANKRD20A8P, TSACC, PMF1, BGLAP, PMF1-BGLAP, PAQR6, CCT3, VHLL, GLMP, TMEM79,
SMG5, FAHD2A, FCRL3, PROM2, IQGAP3, GPR45, TGFBRAP1, KCNIP3, SNRNP200, PAX8, ZAP70, GRIA3, MIR450B, MIR450A2, MIR503HG, MIR542, MIR503, MIR450A1, CCDC160, MIR424, MIR18B, MIR92A2, MIR20B, USP26, GPC4,
MIR19B2, MIR106A, MIR363, TFDP3, RTL8C, RTL8B, ACTR1B, COX5B, MBL2, PCDH9, MIR555, RBMX2, ZDHHC9, ELF4, XPNPEP2, BCORL1, GPR119, AIFM1, FIRRE, PANTR1, LMAN2L, FER1L5, FAM178B, MEF2D, NES,
RPL13AP5, BCAN, LINC01114, FHL2, LINC01102, SFMBT1, LOC100287010, LRRTM3, MIR9-1, MIR9-1HG, TMEM273, FAM170B, FAM170B-AS1, MIR4294, VSTM4, SCARNA4, SNORA80E, KHDC4, RHBG, ITPRIPL1, NCAPH, PLAC1, LINC00629, HPRT1, PHF6,
PABIR3, MOSPD1, ETDB, RTL8A, SMIM10, ZNF75D, SMIM10L2B, SLC25A44, SEMA4A, MSTO1, MAPK8, SMARCA1, PTPRM, TRIM43B, LOC642929, UTP14A, KANSL3, ARID5A, RUSC1-AS1, RUSC1, SMARCAD1, GATA6, LRRC18, ENTREP3, SCAMP3,
CLK2, PKLR, FDPS, HCN3, SYT11, RIT1, TMEM131, SH2D1A, DCAF12L1, RXFP4, STAG2, PDHA2, TSPAN15, SSR2, RAB25, LAMTOR2, MEX3A, NEURL3, GPC3, HPGDS, COA5, UNC50, SMIM10L2A, CT55, INTS6L,
MGAT4A, FHL1, MMGT1, SLC9A6, ASH1L-AS1, NUTM2A, TXNDC9, UBQLN4, DLGAP1, STPG2, ACTRT1, FCGR1CP, WDFY4, GLIDR, PRR32, NCKAP5, DCAF12L2, C2orf15, LIPT1, MITD1, MRPL30, ARHGEF2, LMNA, RPL31, XIAP,
CNGA3, INPP4A, ATOH1, HS6ST2, C10orf71, TRIM43, ZNF449, TIMM23, CRACDL, SLC29A3, HSPA6, RAP1GDS1, OGDHL, C10orf53, PRKG1-AS1, DKK1, DRGX, LYG2, GON4L, TSGA10, MTX1, MIR92B, MUC1, THBS3, ATF6,
AFF3, PGBD3, EFNA4, PPIAL4E, EIF5B, ATP1A4, SNORD89, CNOT11, MIR5696, RNF149

Low copy number (1097):
TFAP4, ALG1, GLDN, NAGPA-AS1, CTSH, SRRM2-AS1, SEC14L5, CORO7-PAM16, HMOX2, FOXO1, LOC100507501, MIR4713, SMG1, PRSS27, DNAJA3, CORO7, GLIS2, PAM16, ATF1, C16orf89, NAGPA, MORF4L1, TIPE3, DMXL2, EEF2KMT,
VASN, ZNF213, ZSCAN10, ZNF205-AS1, ZNF205, NMRAL1, TNFRSF12A, HCFC1R1, PRSS21, CLDN9, CLDN6, MMP25, PRSS33, SRRM2, PRSS41, FLYWCH2, ELOB, ZG16B, PRSS30P, LOC100128770, BICDL2, THOC6, PAQR4, PRSS22, PKMYT1,
KREMEN2, FLYWCH1, GREP1, NSF, ANXA2, MS4A2, RAB2A, TIGD7, ZNF263, ZNF75A, LINC00921, C16orf90, NAA60, ZNF597, IFT38, OR2C1, MTRNR2L4, ZNF174, ZSCAN32, NLRC3, OR1F2P, ZNF200, OR1F1, CDR2, CYP1A2,
LOC100128239, CDIP1, DNAAF8, SMIM22, ROGDI, REPS2, GLYR1, ZNF500, CLIP2, C16orf96, UBN1, SEPTIN12, MKRN3, MIR4508, NDN, IL32, POLR3E, TUBGCP5, GOLGA6L1, HERC2P3, SLX4, MEFV, PROKR1, FTCDNL1, UBALD1,
MGRN1, ZC3H3, PPL, UMAD1, NUDT16L1, ANKS3, ADGRE2, SRL, CGNL1, INSYN2B, MAGEL2, LOC100506990, NBEAP1, NIPA1, MAGI2, ADCY9, LINC01193, WSCD1, LINC00311, LOC727710, EGLN1, LOC646214, TBL1X, CYP19A1, CXADRP2,
LOC283683, FUT2BP, DNASE1, CACHD1, PNPLA4, MIR4714, BRI3BP, DOCK2, TG, PKNOX2, PPP2R2B, FAM86B2, TRAP1, MRPS14, RGS18, IGSF3, KIAA0040, RASAL2-AS1, NIPA2, SEC16B, FUT2, TNN, OCRL, ASAP2, SCARNA3,
ATP10A, CACYBP, TMEM178B, RGS21, LOC730102, MIR488, CREBBP, CYFIP1, LOC400620, TEX35, MIR4424, C1orf220, RGS13, FMO4, ICE2, RGS1, ODR4, TPR, PRG4, OCLM, FMO1, PTGS2, SLCO3A1, C9orf152, NLRP2,
JAK1, RGS2, PDC, NF1P2, PAPPA2, IVNS1ABP, GS1-279B7.1, LOC729732, MIR3121, FLJ23867, STX6, LINC01699, IER5, BRINP2, EDEM3, RNF2, TRMT1L, RB1CC1, TSEN15, TOR3A, LOC145837, RPLP1, KIF23, LRRC4B, ASPDH,
JOSD2, SYT3, EMC10, NR1H2, POLD1, GARIN5A, SPIB, NAPSA, KCNC3, NAPSB, MYH14, LHX4-AS1, TOR1AIP2, CEP350, ACBD6, SHCBP1L, RGS8, PLA2G4A, ASTN1, C1orf21, C15orf61, IQCH-AS1, SKOR1, GUSBP10, RAB11A,
CALML4, CLN6, SMG7, SMG7-AS1, NCF2, APOBEC4, ARPC5, COLGALT2, FEM1B, RO60, LOC100130849, CERS6, ANP32A-IT1, MIR4312, SPESP1, FAM20B, BRINP3, MYBPC2, NPAS3, CHD6, CLEC11A, MR1, QSOX1, RNASEL, ZNF648,
DHX9, LOC284648, SPACA5B, SPACA5, LCTL, SNAPC5, SNORD16, RPL4, SNORD18A, SNORD18C, SNORD18B, IGDCC3, SCARNA14, IGDCC4, TIPIN, PARP16, MIR4511, DENND4A, IGF1R, AAGAB, GPR32, SNORD88C, IQCH, MAP2K5, MIR4311,
ZNF716, RGL1, EWSAT1, GLCE, RASAL2, UCHL5, FKBP9P1, MIR99AHG, HMCN1, CLPX, CILP, ANGPTL1, SNORA15, CCT6A, PSPH, C19orf81, LINC00469, RGS16, NPHS2, SHANK1, TOR1AIP1, RGSL1, LINC00272, GLUL, TEDDM1,
LAMC1, SMAD6, PDCD7, DIS3L, DPP8, SLC24A1, SNORD88A, SNORD88B, ACP4, C19orf48P, KLK3, CORO2B, CHCHD2, NUPR2, PHKG1, SUMF2, COP1, FAHD2B, MRPS17, ZNF713, UBAP1L, KBTBD13, SPG21, ANKDD1A, RASL12,
SLC51B, ANP32A, RALGPS2, SIPA1L3, ZNF479, ARL6IP1, SIGLEC9, SIGLEC7, ZNF764, DCTPP1, ZNF771, PPIB, SNX22, MIR629, TLE3, INTS14, DKFZp434L192, SIGLEC17P, CD33, IGLON5, SIGLECL1, CLDND2, C19orf84, VSIG10L, ETFB,
NKG7, LIM2, KLK5, SIGLEC10, LOC100129083, KLK8, KLK9, KLK12, KLK10, KLK11, KLK14, KLK13, CTU1, TMEM277P, KLK1, KLKP1, KLK4, ITGA11, LITAF, PIF1, PLEKHO2, LINC00593, MTFMT, PAQR5, LAMC2,
ZWILCH, SNAR-F, HACD3, NPL, RPS15A, KIAA1614, SEPTIN14, SEPHS2, MIR4518, ZNF747, LOC650226, TBC1D10B, SEPTIN1, MYL11, ZNF785, ZNF688, ZNF689, ZNF48, LOC613037, GDPD3, MAPK3, MEGF11, MAP2K1, CIAO2A, SNX1,
KLK6, KLK7, SAXO2, PIAS1, PCSK6, VOPP1, MIR1272, RBPMS2, NIPSNAP2, NOX5, CFAP144P1, POU6F2-AS1, USP3, FAM163A, CHN2, CD2BP2, LHX4, CACNA1E, ZNF768, ITGAL, PDE1A, MEX3B, LLPH, CORO1A, YPEL3,
TLCD3B, FIMP1, ALDOA, TBX6, PPP4C, SDK2, STARD5, TMC3, LOC440704, OR4N3P, MIR549A, CFAP161, SMAD3, PCLAF, CD19, NFATC2IP, MIR4517, RABEP2, SPNS1, LAT, SH2B1, LOC100289092, ATP2A1, EGFR-AS1, SEC61G,
ADAMTS7P1, GOLGA6L10, MIR620, OAZ2, YAE1, VPS41, LOC646999, RALA, C2CD4A, DAPK2, FBXL22, USP3-AS1, SPDYE1, RASA4CP, PSMA2, C7orf25, POLR2J4, MRPL32, MIR3943, UBE2D4, MRPS24, BLVRA, LOC100506895, URGCP-MRPS24, URGCP,
EFL1, LINC00957, OGDH, AEBP1, MIR4649, POLM, MYL7, DBNL, YKT6, PGAM2, POLD2, GCK, TMED4, DDX56, ATXN2L, TUFM, MIR4721, TMBIM4, ALOX5AP, C16orf54, KIF22, MAZ, PRRT2, ZG16, CDIPTOSP,
CDIPT, PAGR1, MVP, SEZ6L2, ASPHD1, KCTD13, TMEM219, INHBA, C2CD4B, REREP3, CEMIP, LINS1, ALDH1A3, ASB7, LINC00265, RRN3P2, PPIA, H2AZ2, MIR4657, LINC01446, VSTM2A-OT1, VSTM2A, HPVC1, SMG1P5, CAMK2B,
NUDCD3, BCL2A1, ST20-AS1, ZFAND6, CDC14C, ZNF529, ZNF382, ZNF260, APH1B, ABL2, LACTB, GPR141, SFRP4, EPDR1, STARD3NL, MPLKIP, AOAH-IT1, MIR1200, EEPD1, NPC1L1, IRAK3, QPRT, HIRIP3, VPS13C, SPN,
IL16, TLNRD1, MESD, MIR4514, ABHD17C, NMNAT2, ADAMTSL3, LOC100507472, LOC401324, CSNK1G1, TRIP4, GOLGA8DP, SNORA9, SNHG15, PURB, MYO1G, ZMIZ2, NACAD, SNORA5A, SNORA5C, SNORA5B, RNY5, ADCY1, IGFBP3, IGFBP1,
SEPTIN7P2, RAMP3, SUN3, HUS1, C7orf57, UPP1, RASGRF1, ST20, LINC00927, BET1, RAB8B, GNG11, ERCC4, CA12, FASTKD4, RPS27L, TPM1, NME8, PKD1L1-AS1, MATCAP2, AOAH, HERPUD2, SPATA41, FZD1, TDRD5,
COA1, C16orf82, LSM5, LOC100130673, HMGA2, LANCL2, INHBA-AS1, NLRP11, SLC7A5P1, CASD1, PEG10, SGCE, COL1A2, POM121L12, COQ8A, IL27, CLN3, APOBR, NUPR1, SELENOS, IL21R-AS1, SNRPA1, TBX20, TFPI2, FLJ21408,
MIR489, MIR653, MIR4652, HEPACAM2, NR2E3, CYP51A1, EGFR, SBK1, LOC554206, CCM2, MED13L, MGC15885, MIR190A, BFAR, MIR193B, MIR365A, MIR184, ANKRD34C, FAH, ZNF461, LINC00525, LINC02902, GNGT1, SPDYE7P, SBDSP1,
RSL1D1, RP9P, MIR4718, ANLN, COG7, TNFRSF17, CERS3, MTERF1, DPY19L1, MIR550A2, MIR550B2, LINC00997, ZNRF2P1, SGF29, SULT1A2, SAMD9L, SAMD9, VPS50, LINC00273, GATAD1, MGC16142, PEX1, RBM48, FAM133B, LRRD1,
RP9, LCMT1-AS2, ZKSCAN2, KRIT1, MRTFB, DDC-AS1, ASNS, MGC72080, MTHFS, ST20-MTHFS, LARP6, THAP10, MIR550A1, MIR550B1, ZNRF2, DKFZP586I1420, RBBP6, PRR15, MINAR1, CRHR2, GARS1, LOC401320, GGCT, DUBR, HGF,
CMTR1, EARS2, GGA2, SCNN1G, GSPT1, HS3ST2, DPY19L1P1, STAG3L3, KBTBD2, LOC541473, AVL9, XPO6, ADPGK-AS1, MIR3914-1, MIR3914-2, NSUN5P2, DOC2A, INO80E, CD300C, TM2D3, PDK4, PON2, ASB4, KDM8, SRI,
STEAP4, NT5C3A, CLDN12, DPY19L2P4, INMT, AQP1, CHSY1, TEX47, NSMCE1, CBX3, NFE2L3, HNRNPA2B1, CALCR, CHP2, AKAP9, ZNF655, ZKSCAN5, ZNF394, ZBED8L, NCF1B, GTF2IRD2P1, AQP8, LCMT1, MLXIPL, TBL2,
BCL7B, GHRHR, NEUROD6, ITPRID1, ANKIB1, TMEM225B, ZSCAN25, SENP8, TNRC6A, SLC5A11, MAGI2-AS2, TMED3, PLA2G10, FKBP14, MTURN, MIR550A3, CT62, CACNG3, UBFD1, STEAP1, TNR, NSUN5, MIR3147, TRIM50, PPP1R17,
FZD9, FKBP6, GNAT3, HIGD2B, MIR630, GOLGA6B, BBS4, SEM1, MIR591, PON1, PON3, DLX5, DLX6, DLX6-AS1, TP53TG1, ABCB4, GRM3, TMEM243, SDHAF3, SLC25A40, DBF4, TMEM270, CLDN3, CLDN4, ABHD11,
BICDL3P, METTL27, VPS37D, MIR590, LAT2, EIF4H, TARS3, LIMK1, NOD1, INMT-MINDY4, MINDY4, TAC1, GTF3C1, METRNL, IL21R, RNY4, MYH16, TMEM130, MIR3609, NPTX2, KPNA7, CDK6, FKBP9, ATP5MF, ARPC1B,
PDAP1, PTCD1, BUD31, ZNF789, LRRC49, FIGNL1, PKD1L1, PARN, SMURF1, VWC2, CCT6A3P, CYP3A5, CYP3A7, CYP3A7-CYP3A51P, SNX10, YWHAEP1, PLEKHA8, DPY19L2P3, ZNRF2P2, NIBAN1, CDK13, GABRA5, SCNN1B, NDUFAB1, HCN4,
XPR1, STEAP2, WHAMMP3, GOLGA8IP, WIPF3, OCM2, SWT1, GNAI1, MIR148A, SEMA3C, TRIL, TNS3, DPY19L2P1, UCK2, CROT, CNTN4, TAOK2, SKAP2, HOXA10, HOXA7, HOXA6, HOXA5, HOXA4, HOXA3, HOXA2,
HOXA1, HOXA9, HOTAIRM1, HOXA10-HOXA9, HOXA-AS3, MIR196B, HOXA10-AS, ADPGK, LOC100506136, PPP1R9A, HERC2P7, TMEM202, OR4F15, BUD23, ELN, MIR4284, DNAJC30, STX1A, GRAMD2A, HEXA-AS1, HEXA, KIAA0087, OR4F6, FAM219B, MPI,
BRI3, BHLHA15, ARHGAP17, CPSF4, ATP5MF-PTCD1, ZNF117, ZNF273, ERV3-1, ADCYAP1R1, ERN2, FOXB1, SEPTIN7, ZNF680, LOC641746, ZNF107, SCRN1, ELAPOR2, DMTF1, LINC02860, CPPED1, POLR2M, USP31, PALB2, CFAP69, SNORA22,
CCT6A2P, LINC00929, SCAMP2, BAZ1B, LOC100506497, GUSB, VKORC1L1, POM121, GOLGA8EP, BMPER, RFC2, RPL13AP17, OR4F13P, MIR4313, CIMAP1C, DNM1P35, CD36, NEIL1, MIR631, MAN2C1, GOLGA6D, GOLGA6C, COMMD4, SNX33, CSPG4,
IMP3, SNUPN, LRRK1, COX5A, RPP25, PPCDC, ABCB1, BAIAP2L1, TECPR1, LINC01005, GJC3, TRIM4, OR2AE1, ARPC1A, GCNT3, PLK1, TLN2, LINC00174, DCTN5, REC114, INSYN1, CD276, ZNF735, ZNF736, ZNF138,
ZPBP, SPMIP7, RPS2P32, MALSU1, LMAN1L, ULK3, CPLX3, MIR4513, CSK, UACA, TMEM60, PHTF2, SLC25A13, TBC1D21, PRMT2IP, CELF6, FBXO22-AS1, FBXO22, PKM, UBE2Q2, SULT1A1, PTPN9, GTPBP10, LOC286190, LACTB2, ARFGEF1,
LOC493754, LOC283731, ISLR2, ISLR, STRA6, SCAMP5, RUNDC3B, LOC729911, TRRAP, ZNF727, ZNF3, ZKSCAN1, ZSCAN21, AZGP1P1, AZGP1, HSP90AB4P, MIR5692C2, CYP3A43, CYP3A4, GTF2IRD1P1, RABGEF1, FAM81A, LOC441204, ASB9P1, BNIP2,
CRCP, ASL, SNORD93, TOMM7, NPTN, CHRNA5, CHRNA3, CHRNB4, STOML1, GPNMB, NUP42, CLK2P1, CCDC126, IL6, NEO1, NPVF, NRG4, HERC2P2, CYCS, MIR4715, OR4N4, AQP9, JAZF1-AS1, GSDME, GOLGA6A,
LOXL1-AS1, HOXA13, HOXA11, HOXA11-AS, HOTTIP, EVX1, SEMA3A, LOXL1, RCN2, MIR628, PARP6, PIGB, FAM221A, SIN3A, KCTD7, KLK2, HYCC1, TSPAN3, DDC, ZNF609, C15orf32, GPC2, PVRIG, COPS6, TRAPPC14,
CNPY4, GAL3ST4, STAG3, MBLAC1, MIR4658, LAMTOR4, CASTOR3P, SRGAP1, SLTM, HYKK, GTF2A2, IDH3A, TYW1B, LOC100507217, CRABP1, FGL2, LOC645752, ACSBG1, DNAJA4, SKIC8, CFAP47
